GO term: positive regulation of synaptic transmission, glycinergic
Species: Canis lupus familiaris
Database: Gene Ontology annotations
Description: Any process that activates or increases the frequency, rate or extent of glycinergic synaptic transmission. Glycinergic synaptic transmission is the process of communication from a neuron to another neuron across a synapse using the neurotransmitter glycine.
Identifier: GO:0060094
Synonyms: positive regulation of glycinergic synaptic transmission
Parent terms: is a positive regulation of synaptic transmission; is a regulation of synaptic transmission, glycinergic
Regulates: positively regulates synaptic transmission, glycinergic
Aspect: biological process
Evidence codes: IEA electronic annotation

Genes annotated directly (1):
- SLC7A10 (solute carrier family 7 member 10): involved in, IEA
